Organism: Homo sapiens
Source: DisGeNET, all sources
Class: Sign or Symptom

Score 0.3 or more (17):
GCH1, ATP1A3, COL6A3, GNAL, TH, PRKRA, THAP1, ANO3, ACTB, CHRNA4, CYP2D6, TOR1A, SCP2, KMT2B, CIZ1, SLC30A10, SERAC1

Score 0.1 to 0.3 (24):
COL4A1 CYB5A DDC CYB5R3 GNB1 HPCA KCNQ2 SLC6A3 SLC18A2 TAF1 XPA PLA2G6 CDK13 TUBB4A AFG3L2 ARSG BSCL2 ACTL6B VPS13C PANK2 PNPT1 VPS37A CKAP2L ARX

Score below 0.1, mostly text-mined (1):
- OPA3 (outer mitochondrial membrane lipid metabolism regulator OPA3)

Disease: Dystonia, Limb
UMLS: C0751093
